cobalt ion transport
Saccharomyces cerevisiae S288C, Gene Ontology annotations

The directed movement of cobalt (Co2+) ions into, out of or within a cell, or between cells, by means of some agent such as a transporter or pore.

Identifier: GO:0006824
Synonyms: cobalt transport
Parent terms: is a transition metal ion transport; is a monoatomic cation transmembrane transport
Aspect: biological process
Evidence codes: IGI genetic interaction; IMP mutant phenotype

Genes annotated directly (2):
- SMF2 (divalent metal ion transporter SMF2): involved in, IGI with BSD2 PMID:9115231
- COT1 (metal cation transporter COT1): involved in, IMP PMID:1508175
